Organism: Sus scrofa
Source: Gene Ontology annotations
Aspect: molecular function
Evidence codes: IEA electronic annotation

Genes annotated directly (1):
- MGAT3: enables, IEA

GO term: beta-1,4-mannosylglycoprotein 4-beta-N-acetylglucosaminyltransferase activity
Catalysis of the reaction: UDP-N-acetyl-D-glucosamine + beta-D-mannosyl-R = UDP + 4-(N-acetyl-beta-D-glucosaminyl)-beta-D-mannosyl-R.
Identifier: GO:0003830
Parent terms: is a acetylglucosaminyltransferase activity; is a catalytic activity, acting on a glycoprotein
